mesonephric glomerulus
Mus musculus, Alliance of Genome Resources curated wild-type expression

Identifier: EMAPA:30568
Synonyms: mesonephos glomerulus
Parent terms: part of cranial mesonephric tubule
Child terms with annotated genes: mesonephric glomerulus of male (2); mesonephric glomerulus of female (1)
Aspect: anatomical structure

Genes expressed here (3):
- Mycn (Mycn proto-oncogene, bHLH transcription factor): (TS21, knock-in reporter) PMID:24397388
- Lhx1 (LIM homeobox protein 1): (TS17, RNA in situ) PMID:17452023
- Efnb2 (ephrin B2): (TS21, knock-in reporter) PMID:11729236; (TS22, knock-in reporter) PMID:11729236

Further genes annotated to more specific terms (3):
Clp1 Fgf15 Tgm5
